Set: Interferon type I signaling pathways(Homo sapiens)
Species: Homo sapiens
Database: Harmonizome dataset WikiPathways Pathways
Link: http://www.wikipathways.org/instance/WP585_r80201
Set type: pathway

Genes (61):
- MTOR (mechanistic target of rapamycin kinase)
- ZAP70 (zeta chain of T cell receptor associated protein kinase 70)
- PRMT1 (protein arginine methyltransferase 1)
- EIF4EBP1 (eukaryotic translation initiation factor 4E binding protein 1)
- RACK1 (receptor for activated C kinase 1)
- RAPGEF1 (Rap guanine nucleotide exchange factor 1)
- VAV1 (vav guanine nucleotide exchange factor 1)
- MAPK14 (mitogen-activated protein kinase 14)
- RPS6KA5 (ribosomal protein S6 kinase A5)
- IFNAR2 (interferon alpha and beta receptor subunit 2)
- PTPN6 (protein tyrosine phosphatase non-receptor type 6)
- IFNAR1 (interferon alpha and beta receptor subunit 1)
- STAT4 (signal transducer and activator of transcription 4)
- MAP3K1 (mitogen-activated protein kinase kinase kinase 1)
- TYK2 (tyrosine kinase 2)
- PIK3R2 (phosphoinositide-3-kinase regulatory subunit 2)
- SOCS3 (suppressor of cytokine signaling 3)
- CRK (CRK proto-oncogene, adaptor protein)
- SNORA67 (small nucleolar RNA, H/ACA box 67)
- RAC1 (Rac family small GTPase 1)
- EIF4A1 (eukaryotic translation initiation factor 4A1)
- LOC100996792 (dual specificity mitogen-activated protein kinase kinase 3 pseudogene)
- RPS6KB1 (ribosomal protein S6 kinase B1)
- IRF9 (interferon regulatory factor 9)
- EIF4E (eukaryotic translation initiation factor 4E)
- STAT1 (signal transducer and activator of transcription 1)
- PDCD4 (programmed cell death 4)
- SNORA48 (small nucleolar RNA, H/ACA box 48)
- PTPRC (protein tyrosine phosphatase receptor type C)
- MAP2K3 (mitogen-activated protein kinase kinase 3)
- PIAS1 (protein inhibitor of activated STAT 1)
- PIK3R1 (phosphoinositide-3-kinase regulatory subunit 1)
- RAP1A (RAP1A, member of RAS oncogene family)
- SNORD10 (small nucleolar RNA, C/D box 10)
- MAP2K6 (mitogen-activated protein kinase kinase 6)
- STAT5A (signal transducer and activator of transcription 5A)
- IRS2 (insulin receptor substrate 2)
- JAK1 (Janus kinase 1)
- IRS1 (insulin receptor substrate 1)
- LCK (LCK proto-oncogene, Src family tyrosine kinase)
- SOCS1 (suppressor of cytokine signaling 1)
- RPS6KA4 (ribosomal protein S6 kinase A4)
- MLST8 (MTOR associated protein MLST8)
- CBL (Cbl proto-oncogene)
- MAPKAP1 (MAPK associated protein 1)
- PIK3CD (phosphatidylinositol-4,5-bisphosphate 3-kinase catalytic subunit delta)
- PTPN11 (protein tyrosine phosphatase non-receptor type 11)
- STAT2 (signal transducer and activator of transcription 2)
- FYN (FYN proto-oncogene, Src family tyrosine kinase)
- SNORD95 (small nucleolar RNA, C/D box 95)
- EIF4B (eukaryotic translation initiation factor 4B)
- RPTOR (regulatory associated protein of MTOR complex 1)
- SNORD96A (small nucleolar RNA, C/D box 96A)
- REL (REL proto-oncogene, NF-kB subunit)
- RPS6 (ribosomal protein S6)
- CRKL (CRK like proto-oncogene, adaptor protein)
- MIR4680 (microRNA 4680)
- CREB1 (cAMP responsive element binding protein 1)
- PIAS3 (protein inhibitor of activated STAT 3)
- STAT3 (signal transducer and activator of transcription 3)
- GAB2 (GRB2 associated binding protein 2)
